# ONECUT3 (one cut homeobox 3)

Organism: Homo sapiens
Source: ChEA3, ARCHS4 co-expression library
Content: the 300 genes whose expression follows the factor's most closely across public RNA-seq samples

Co-expressed genes (300):
ONECUT2, ZBTB8B, ZBTB8A, CA5A, ZNF793, PCDHA5, FAM221A, PLD5, TCF23, SPINK9, ZNF713, TMEM266, TSLIG3C, MOGAT3, TFAP4, KIR3DX1, STPG1, UNCX, PDZD7, RNFT2, NPFFR1, RILPL1, PCDHB1, OLA1P3, HNRNPA1P54,
PKD1L2, XKR4, MCF2L2, ZNF26, PGBD4, RBM22P2, CCNB3P1, TLCD2, SPIRE2, PCDHGA6, STMN2, HCAR1, CEP43, ZNF891, CATSPERG, ZNF556, MORN3, NUGGC, LRRC74B, MAP6, ZNF785, MAP1B, ZNF774, TRIM73, FAM227A,
ASPA, HNRNPA1P40, SLC9A4, RPS6KA5, HERC2P8, ZNF665, SHOX, HERC2P5, SCAND2P, SPRED3, BCAS4, OR7D2, KCNG4, ATP1A4, GTF2IRD2, AP4S1, PCDHA4, KCTD19, ZNF554, ZNF506, ZNF414, SLC35E3, KLHL35, CYP27C1, CCDC122,
MPV17L, BTBD7P1, PSPN, ZNF674, ADAMTSL3, SCLY, PDE4C, GPC2, PGM5P2, WTIP, PPP5D1P, LHFPL5, TMEM213, ZNF8, ISY1-RAB43, INA, ZNF419, ZNF70, NOVA2, ZNF382, ADGRD2, KCNJ5, PPIAL4G, GTF2IP7, SPATA17,
KIF6, FAM228B, CNR2, FOXL2NB, NMNAT1, ZNF716, AP1S3, DRAXIN, DISP2, SH2D3A, CHRNA7, IZUMO2, MAS1, HINFP, C5AR2, CABP4, ANKLE1, ZNF99, PCDHA9, MYLK3, SYT5, TRIM72, ZC3H8, PDE11A, OPRM1,
NEFM, ZNF385C, APH1A, ANKRD36, LINC02210, TMEM192, METTL21A, RPLP0P2, PLEKHD1, ZNF320, CFAP92, PTGES3L, PROSER3, HYKK, KCNJ14, TMEM78, GDPGP1, EFCAB12, ZNF850, MARVELD3, MGAT4C, TTC7B, MAB21L3, BLTP2, ZNF969P,
CELF5, ZNF843, ETFBKMT, SANBR, SPATA6L, GANAB, PRR19, ELAVL3, ZBTB3, NOS1, ACBD7, OPA3, SEC61A1, SLC14A2, SLC52A1, NUCB1, GEMIN6, GPR173, POU4F1, ZNF445, SLC27A5, AGO3, SLC25A16, GALR1, CCDC30,
ACKR2, OPRD1, GSTO2, ACOT11, ZNF383, PDCD6IPP2, TLCD3B, ARL10, ZNF835, PAAF1, NICN1, TMEM212, SHISAL2A, TUBA1A, DMAC2L, MRPS17P1, SLC2A11, ZDHHC24, NOP9, PCDHGA8, ZNF500, RPS6KL1, CFAP69, SLC26A8, IDO2,
HTN1, LRRC57, USHBP1, TMEM105, ZNF557, WDR1, DNAL1, RPAIN, GPR137C, BTBD19, ATP8B3, KIF5C, WFDC1, NDUFV3, FUT2, ZNF527, CDH7, SLC36A2, EIF4H, UPF1, INTU, ZNF431, CACNA1D, P2RX5-TAX1BP3, MTND4P30,
GABPB2, TCEANC2, VENTXP4, CPT1C, ZNG1C, IPO5P1, GPR82, GPM6A, NME7, FBXL18, UQCRHL, ATCAY, ZDHHC15, ZFP14, F2RL3, PCBD2, SEPTIN7P2, ZKSCAN3, ANKS4B, GFOD2, TSLIG1, CYB5R5, ANXA6, TTPAL, RDH13,
NPAP1, SUZ12P1, INO80C, ZNF19, REXO1L1P, PLA2G4C, CNKSR3, KCNE4, LYRM4, TLN1, U2AF2, SVOP, STMND1, SLC25A45, RHBG, TSPAN10, XPNPEP3, MARCKSL1P2, FLII, CFAP74, IRGQ, MTO1, SLC44A3-AS1, CEP41, FAAP24,
DZANK1, TOGARAM2, GSTT4, CNGB1, ODF2L, GRAMD4P3, NCMAP, TRMT9B, ABHD1, ZNF829, MYO15A, TMPRSS11BNL, BORCS8, ZNF471, MYH9, IFT22, CACNA1A, CYP4F8, SZRD1, LRRC36, USP8, AP1M1, AMD1P4, HLA-V, MOGS
